Organism: Homo sapiens
Source: Harmonizome dataset GO Biological Process Annotations 2025
Set type: biological process
Association: gene-biological process associations from curated gene annotations
Measurement: association by literature curation

Genes (84):
- A4GALT (alpha 1,4-galactosyltransferase (P1PK blood group))
- ABCA8 (ATP binding cassette subfamily A member 8)
- ABCC1 (ATP binding cassette subfamily C member 1 (ABCC1 blood group))
- ABCG2 (ATP binding cassette subfamily G member 2 (JR blood group))
- ACER1 (alkaline ceramidase 1)
- AGK (acylglycerol kinase)
- ALOX12B (arachidonate 12-lipoxygenase, 12R type)
- ALOXE3 (arachidonate epidermal lipoxygenase 3)
- ASAH1 (N-acylsphingosine amidohydrolase 1)
- ASAH2 (N-acylsphingosine amidohydrolase 2)
- B3GALNT1 (beta-1,3-N-acetylgalactosaminyltransferase 1 (Globoside blood group))
- B3GALT4 (beta-1,3-galactosyltransferase 4)
- B3GNT5 (UDP-GlcNAc:betaGal beta-1,3-N-acetylglucosaminyltransferase 5)
- B4GALT6 (beta-1,4-galactosyltransferase 6)
- CERK (ceramide kinase)
- CERS1 (ceramide synthase 1)
- CERS2 (ceramide synthase 2)
- CERS3 (ceramide synthase 3)
- CERS4 (ceramide synthase 4)
- CERS6 (ceramide synthase 6)
- CLN8 (CLN8 transmembrane ER and ERGIC protein)
- CSNK1G2 (casein kinase 1 gamma 2)
- CYP4F22 (cytochrome P450 family 4 subfamily F member 22)
- DEGS1 (delta 4-desaturase, sphingolipid 1)
- DEGS2 (delta 4-desaturase, sphingolipid 2)
- ELOVL1 (ELOVL fatty acid elongase 1)
- ELOVL2 (ELOVL fatty acid elongase 2)
- ELOVL3 (ELOVL fatty acid elongase 3)
- ELOVL4 (ELOVL fatty acid elongase 4)
- ELOVL5 (ELOVL fatty acid elongase 5)
- ELOVL6 (ELOVL fatty acid elongase 6)
- ELOVL7 (ELOVL fatty acid elongase 7)
- FA2H (fatty acid 2-hydroxylase)
- FUT1 (fucosyltransferase 1 (H blood group))
- FUT2 (fucosyltransferase 2 (H blood group))
- FUT4 (fucosyltransferase 4)
- FUT6 (fucosyltransferase 6)
- FUT9 (fucosyltransferase 9)
- GAL3ST1 (galactose-3-O-sulfotransferase 1)
- GBA1 (glucosylceramidase beta 1)
- HACD1 (3-hydroxyacyl-CoA dehydratase 1)
- HACD2 (3-hydroxyacyl-CoA dehydratase 2)
- HACD3 (3-hydroxyacyl-CoA dehydratase 3)
- HACD4 (3-hydroxyacyl-CoA dehydratase 4)
- KDSR (3-ketodihydrosphingosine reductase)
- LARGE1 (LARGE xylosyl- and glucuronyltransferase 1)
- MECR (mitochondrial trans-2-enoyl-CoA reductase)
- MFSD2B (MFSD2 lysolipid transporter B, sphingolipid)
- ORMDL1 (ORMDL sphingolipid biosynthesis regulator 1)
- ORMDL2 (ORMDL sphingolipid biosynthesis regulator 2)
- ORMDL3 (ORMDL sphingolipid biosynthesis regulator 3)
- OSBP (oxysterol binding protein)
- PNPLA1 (patatin like domain 1, omega-hydroxyceramide transacylase)
- PPM1L (protein phosphatase, Mg2+/Mn2+ dependent 1L)
- PRKD1 (protein kinase D1)
- PRKD2 (protein kinase D2)
- PRKD3 (protein kinase D3)
- SAMD8 (sterile alpha motif domain containing 8)
- SGMS1 (sphingomyelin synthase 1)
- SGMS2 (sphingomyelin synthase 2)
- SMPD1 (sphingomyelin phosphodiesterase 1)
- SMPD2 (sphingomyelin phosphodiesterase 2)
- SMPD4 (sphingomyelin phosphodiesterase 4)
- SPHK1 (sphingosine kinase 1)
- SPHK2 (sphingosine kinase 2)
- SPNS2 (SPNS lysolipid transporter 2, sphingosine-1-phosphate)
- SPTLC1 (serine palmitoyltransferase long chain base subunit 1)
- SPTLC2 (serine palmitoyltransferase long chain base subunit 2)
- SPTLC3 (serine palmitoyltransferase long chain base subunit 3)
- SPTSSA (serine palmitoyltransferase small subunit A)
- SPTSSB (serine palmitoyltransferase small subunit B)
- ST3GAL2 (ST3 beta-galactoside alpha-2,3-sialyltransferase 2)
- ST3GAL3 (ST3 beta-galactoside alpha-2,3-sialyltransferase 3)
- ST3GAL5 (ST3 beta-galactoside alpha-2,3-sialyltransferase 5)
- ST6GALNAC5 (ST6 N-acetylgalactosaminide alpha-2,6-sialyltransferase 5)
- ST6GALNAC6 (ST6 N-acetylgalactosaminide alpha-2,6-sialyltransferase 6)
- ST8SIA1 (ST8 alpha-N-acetyl-neuraminide alpha-2,8-sialyltransferase 1)
- ST8SIA3 (ST8 alpha-N-acetyl-neuraminide alpha-2,8-sialyltransferase 3)
- ST8SIA5 (ST8 alpha-N-acetyl-neuraminide alpha-2,8-sialyltransferase 5)
- TLCD3B (TLC domain containing 3B)
- TM9SF2 (transmembrane 9 superfamily member 2)
- UGCG (UDP-glucose ceramide glucosyltransferase)
- UGT8 (UDP glycosyltransferase 8)
- VAPA (VAMP associated protein A)

Set: sphingolipid biosynthetic process
The chemical reactions and pathways resulting in the formation of sphingolipids, any of a class of lipids containing the long-chain amine diol sphingosine or a closely related base (a sphingoid). (Gene Ontology, GO_0030148)
Link: http://amigo.geneontology.org/amigo/term/GO:0030148
